Organism: Homo sapiens
Source: GenCC gene-disease validity submissions

Genes (2):
- GNA11 (G protein subunit alpha 11): strong (autosomal dominant, G2P) PMID:27058448
- GNAQ (G protein subunit alpha q): strong (autosomal dominant, G2P) PMID:27058448

Disease: congenital hemangioma
Identifier: MONDO:0018715
